Phenotype: xanthoblast
Species: Danio rerio
Database: ZFIN single-gene phenotypes, by affected structure or process
Description: A non-terminally differentiated cell that originates from the neural crest and differentiates into a xanthophore.
Identifier: ZFA:0005245
Parent terms: is a anatomical entity; is a cell
Aspect: zebrafish anatomy

Genes whose perturbation gives this phenotype (4):
- dmxl2 (Dmx like 2): (neural crest cell aggregated) dmxl2<t21192/t21192> ZDB-PUB-140513-29; (neural crest cell aggregated) WT + MO1-dmxl2 + MO1-tp53 ZDB-PUB-140513-29
- prdm1a (PR domain containing 1a, with ZNF domain): (absent) prdm1a<m805/m805> ZDB-PUB-210817-10
- tfec (transcription factor EC): (decreased distribution) tfec<vc60/vc60> ZDB-PUB-210114-18
- h3-3a (H3.3 histone A): (decreased amount) h3f3a<db1092/db1092> ZDB-PUB-121012-9; (decreased amount) h3f3a<db1092/db1092> ZDB-PUB-201208-7
